Compound: losartan
Species: Homo sapiens
Database: DrugCentral

Targets (12):
- PDE4D (phosphodiesterase 4D): pIC50 4.59; enzyme
- ABCB1 (ATP binding cassette subfamily B member 1): pKm 3.498; transporter
- ACE (angiotensin I converting enzyme): pIC50 7.72; enzyme
- GP6 (glycoprotein VI platelet): pIC50 4.98; unclassified
- CYP2C9 (cytochrome P450 family 2 subfamily C member 9): pIC50 5.54; enzyme
- PDE4C (phosphodiesterase 4C): pIC50 4.59; enzyme
- PDE4B (phosphodiesterase 4B): pIC50 4.59; enzyme
- AGTR2 (angiotensin II receptor type 2): pIC50 5; gpcr
- PDE3A (phosphodiesterase 3A): pIC50 4.89; enzyme
- AGTR1 (angiotensin II receptor type 1): antagonist; mechanism of action; pIC50 9.48; gpcr
- PDE4A (phosphodiesterase 4A): pIC50 4.59; enzyme
- PDE3B (phosphodiesterase 3B): pIC50 4.89; enzyme
